GO term: carbon utilization
Species: Aspergillus nidulans FGSC A4
Database: Gene Ontology annotations
Description: A series of processes that forms an integrated mechanism by which a cell or an organism detects the depletion of primary carbon sources and then activates genes to scavenge the last traces of the primary carbon source and to transport and metabolize alternative carbon sources such as carbon dioxide or carbonic acid. The utilization process begins when the cell or organism detects carbon levels, includes the activation of genes whose products detect, transport or metabolize carbon-containing substances, and ends when carbon is incorporated into the cell or organism's metabolism.
Identifier: GO:0015976
Synonyms: carbon utilization by utilization of organic compounds; heterotrophy
Parent terms: is a response to nutrient levels
Aspect: biological process
Evidence codes: IEA electronic annotation; IMP mutant phenotype

Genes annotated directly (15):
- ANIA_05611 (carbonic anhydrase canA): involved in, IEA
- AN1805: involved in, IEA
- ANIA_07287 (protein acuL): acts upstream of or within, IMP PMID:778333
- acuM (gluconeogenesis transcription factor acuM): acts upstream of or within, IMP PMID:778333
- ANIA_05162 (pyruvate dehydrogenase (acetyl-transferring) subunit E1 alpha pdhB): acts upstream of or within, IMP PMID:778333
- acuF (phosphoenolpyruvate carboxykinase PCK1): acts upstream of or within, IMP PMID:778333
- facB (C6 transcription factor FacB/Cat8): acts upstream of or within, IMP PMID:778333
- ANIA_05356 (carnitine:acyl carnitine antiporter): acts upstream of or within, IMP PMID:778333
- acuE: acts upstream of or within, IMP PMID:778333
- facA: acts upstream of or within, IMP PMID:778333
- fbp1 (fructose 1,6-bisphosphate 1-phosphatase): acts upstream of or within, IMP PMID:778333
- acuD: acts upstream of or within, IMP PMID:778333
- ANIA_06279 (carnitine O-acetyltransferase acuJ): acts upstream of or within, IMP PMID:778333
- enoA: acts upstream of or within, IMP PMID:778333
- ANIA_04462 (pyruvate carboxylase pycA): acts upstream of or within, IMP PMID:778333
